Relations of Homo sapiens SNORA16A in curated interaction databases, through Pathway Commons

SNORA16A interacts with SIRT7 (BioGRID) [PMID 26867678].